Set: response to ionizing radiation (GO:0010212)
Species: Caenorhabditis elegans
Database: WormEnrichr library GO Biological Process GeneRIF
Set type: genes linked to the term through PubMed papers that mention both

Genes (25):
- zhp-3 (Zip homologous protein 3)
- akt-1 (Serine/threonine-protein kinase akt-1)
- daf-16 (Forkhead box protein O)
- bec-1 (Beclin homolog)
- ced-4 (Cell death protein 4)
- cpr-4 (Cathepsin B-like cysteine proteinase 4)
- hsr-9 (Protein hsr-9)
- fzy-1 (WD repeat-containing protein fzy-1)
- dlc-1 (Dynein light chain 1, cytoplasmic)
- san-1 (BUB1 N-terminal domain-containing protein)
- atm-1 (Serine/threonine-protein kinase ATM)
- msh-4 (pseudo)
- pch-2 (Putative pachytene checkpoint protein 2)
- lem-3 (Ankyrin repeat and LEM domain-containing protein 1 homolog)
- ced-9 (Apoptosis regulator ced-9)
- rpn-6.1 (putative 26S proteasome regulatory subunit rpn-6.1)
- mpk-1 (Mitogen-activated protein kinase mpk-1)
- abcf-3 (ABC transporter domain-containing protein)
- cep-1 (Transcription factor cep-1)
- wrn-1 (ATP-dependent helicase wrn-1)
- ztf-8 (C2H2-type domain-containing protein)
- bub-3 (Mitotic checkpoint protein bub-3)
- let-7 (ncRNA)
- gcn-1 (TOG domain-containing protein)
- ung-1 (Uracil-DNA glycosylase)
